assembly of large subunit precursor of preribosome
Pseudomonas aeruginosa PAO1, Gene Ontology annotations

The aggregation, arrangement and bonding together of a set of components to form the large subunit precursor of the preribosome.

Identifier: GO:1902626
Synonyms: preribosome, large subunit precursor formation
Parent terms: is a protein-RNA complex assembly; part of ribosomal large subunit assembly
Aspect: biological process
Evidence codes: IEA electronic annotation

Genes annotated directly (2):
- PA4473 (hypothetical protein): involved in, IEA
- rpmA (50S ribosomal protein L27): involved in, IEA
